Gene set: MP:0003073 abnormal metacarpal bone morphology
Species: Mus musculus
Database: Enrichr library MGI Mammalian Phenotype 2017
Set type: genes associated with a phenotype

Genes (19):
Bmpr1b, Cbfb, Chsy1, Evx2, Fmn1, Foxc1, Fstl1, Gli3, Hotair, Hoxa13, Hoxd13, Inpp5e, Lifr, Lnpk, Npr3, Prrx1, Rpl38, Scube3, Sp3
